Organism: Drosophila melanogaster
Source: Gene Ontology annotations
Aspect: biological process
Evidence codes: IDA direct assay; IMP mutant phenotype

Genes annotated directly (7):
- nan (nanchung): involved in, IMP PMID:19666538
- Clic (Chloride intracellular channel): involved in, IDA PMID:22239914
- pyx (pyrexia): involved in, IMP PMID:19666538
- pain (painless): involved in, IMP PMID:19666538
- lov (jim lovell): involved in, IMP PMID:23620738
- iav (inactive): involved in, IMP PMID:19666538
- CCDC151 (Coiled-coil domain containing protein 151): involved in, IMP PMID:24067530

GO term: negative gravitaxis
The directed movement of a motile cell or organism away from the source of gravity.
Identifier: GO:0048060
Synonyms: negative geotactic behavior; negative geotactic behaviour; negative gravitactic behavior; negative gravitactic behaviour; negative taxis in response to gravity; negative taxis in response to gravitytaxis in response to gravitational stimulus
Parent terms: is a gravitaxis
